Compound: 8-OH-Dpat
Species: Homo sapiens
Database: DSigDB
Evidence: ChEMBL activity

Targets (1):
- EHMT2 (euchromatic histone lysine methyltransferase 2): Potency 23778.1 nM
